Organism: Saccharomyces cerevisiae
Source: YeastEnrichr library WikiPathways 2018
Set type: genes taking part in a curated pathway

Genes (131):
- RLP7 (Rlp7p)
- RPL10 (60S ribosomal protein uL16 RPL10)
- RPL11B (60S ribosomal protein uL5 RPL11B)
- RPL12A (60S ribosomal protein uL11 RPL12A)
- RPL12B (60S ribosomal protein uL11 RPL12B)
- RPL13A (60S ribosomal protein eL13 RPL13A)
- RPL13B (60S ribosomal protein eL13 RPL13B)
- RPL14A (60S ribosomal protein eL14 RPL14A)
- RPL14B (60S ribosomal protein eL14 RPL14B)
- RPL15A (60S ribosomal protein eL15 RPL15A)
- RPL15B (60S ribosomal protein eL15 RPL15B)
- RPL16A (60S ribosomal protein uL13 RPL16A)
- RPL16B (60S ribosomal protein uL13 RPL16B)
- RPL17A (60S ribosomal protein uL22 RPL17A)
- RPL17B (60S ribosomal protein uL22 RPL17B)
- RPL18A (60S ribosomal protein eL18 RPL18A)
- RPL18B (60S ribosomal protein eL18 RPL18B)
- RPL19A (60S ribosomal protein eL19 RPL19A)
- RPL19B (60S ribosomal protein eL19 RPL19B)
- RPL1A (60S ribosomal protein uL1 RPL1A)
- RPL1B (60S ribosomal protein uL1 RPL1B)
- RPL20A (60S ribosomal protein eL20 RPL20A)
- RPL20B (60S ribosomal protein eL20 RPL20B)
- RPL21A (60S ribosomal protein eL21 RPL21A)
- RPL21B (60S ribosomal protein eL21 RPL21B)
- RPL22A (60S ribosomal protein eL22 RPL22A)
- RPL22B (60S ribosomal protein eL22 RPL22B)
- RPL23A (60S ribosomal protein uL14 RPL23A)
- RPL23B (60S ribosomal protein uL14 RPL23B)
- RPL24A (60S ribosomal protein eL24 RPL24A)
- RPL24B (60S ribosomal protein eL24 RPL24B)
- RPL25 (60S ribosomal protein uL23 RPL25)
- RPL26A (60S ribosomal protein uL24 RPL26A)
- RPL26B (60S ribosomal protein uL24 RPL26B)
- RPL27A (60S ribosomal protein eL27 RPL27A)
- RPL28 (60S ribosomal protein uL15 RPL28)
- RPL29 (60S ribosomal protein eL29 RPL29)
- RPL2A (60S ribosomal protein uL2 RPL2A)
- RPL2B (60S ribosomal protein uL2 RPL2B)
- RPL3 (60S ribosomal protein uL3 RPL3)
- RPL30 (60S ribosomal protein eL30 RPL30)
- RPL31A (60S ribosomal protein eL31 RPL31A)
- RPL32 (60S ribosomal protein eL32 RPL32)
- RPL33A (60S ribosomal protein eL33 RPL33A)
- RPL33B (60S ribosomal protein eL33 RPL33B)
- RPL34A (60S ribosomal protein eL34 RPL34A)
- RPL34B (60S ribosomal protein eL34 RPL34B)
- RPL35A (60S ribosomal protein uL29 RPL35A)
- RPL35B (60S ribosomal protein uL29 RPL35B)
- RPL36A (60S ribosomal protein eL36 RPL36A)
- RPL36B (60S ribosomal protein eL36 RPL36B)
- RPL37A (60S ribosomal protein eL37 RPL37A)
- RPL37B (60S ribosomal protein eL37 RPL37B)
- RPL38 (60S ribosomal protein eL38 RPL38)
- RPL39 (60S ribosomal protein eL39 RPL39)
- RPL40A (ubiquitin-60S ribosomal protein eL40 RPL40A fusion protein)
- RPL40B (ubiquitin-60S ribosomal protein eL40 RPL40B fusion protein)
- RPL41A (60S ribosomal protein eL41 RPL41A)
- RPL41B (60S ribosomal protein eL41 RPL41B)
- RPL42A (60S ribosomal protein eL42 RPL42A)
- RPL42B (60S ribosomal protein eL42 RPL42B)
- RPL43A (60S ribosomal protein eL43 RPL43A)
- RPL43B (60S ribosomal protein eL43 RPL43B)
- RPL4A (60S ribosomal protein uL4 RPL4A)
- RPL4B (60S ribosomal protein uL4 RPL4B)
- RPL5 (60S ribosomal protein uL18 RPL5)
- RPL6A (60S ribosomal protein eL6 RPL6A)
- RPL6B (60S ribosomal protein eL6 RPL6B)
- RPL7A (60S ribosomal protein uL30 RPL7A)
- RPL7B (60S ribosomal protein uL30 RPL7B)
- RPL8A (60S ribosomal protein eL8 RPL8A)
- RPL8B (60S ribosomal protein eL8 RPL8B)
- RPL9A (60S ribosomal protein uL6 RPL9A)
- RPL9B (60S ribosomal protein uL6 RPL9B)
- RPP0 (60S ribosomal protein uL10 RPP0)
- RPP1A (ribosomal protein P1 RPP1A)
- RPP1B (ribosomal protein P1 RPP1B)
- RPP2A (ribosomal protein P2 RPP2A)
- RPP2B (ribosomal protein P2 RPP2B)
- RPS0A (40S ribosomal protein uS2 RPS0A)
- RPS0B (40S ribosomal protein uS2 RPS0B)
- RPS10A (40S ribosomal protein eS10 RPS10A)
- RPS10B (40S ribosomal protein eS10 RPS10B)
- RPS11A (40S ribosomal protein uS17 RPS11A)
- RPS11B (40S ribosomal protein uS17 RPS11B)
- RPS12 (40S ribosomal protein eS12 RPS12)
- RPS13 (40S ribosomal protein uS15 RPS13)
- RPS14A (40S ribosomal protein uS11 RPS14A)
- RPS14B (40S ribosomal protein uS11 RPS14B)
- RPS15 (40S ribosomal protein uS19 RPS15)
- RPS16A (40S ribosomal protein uS9 RPS16A)
- RPS16B (40S ribosomal protein uS9 RPS16B)
- RPS17A (40S ribosomal protein eS17 RPS17A)
- RPS17B (40S ribosomal protein eS17 RPS17B)
- RPS18A (40S ribosomal protein uS13 RPS18A)
- RPS18B (40S ribosomal protein uS13 RPS18B)
- RPS19A (40S ribosomal protein eS19 RPS19A)
- RPS19B (40S ribosomal protein eS19 RPS19B)
- RPS1A (40S ribosomal protein eS1 RPS1A)
- RPS1B (40S ribosomal protein eS1 RPS1B)
- RPS2 (40S ribosomal protein uS5 RPS2)
- RPS20 (40S ribosomal protein uS10 RPS20)
- RPS21A (40S ribosomal protein eS21 RPS21A)
- RPS22A (40S ribosomal protein uS8 RPS22A)
- RPS23A (40S ribosomal protein uS12 RPS23A)
- RPS23B (40S ribosomal protein uS12 RPS23B)
- RPS24A (40S ribosomal protein eS24 RPS24A)
- RPS24B (40S ribosomal protein eS24 RPS24B)
- RPS25A (40S ribosomal protein eS25 RPS25A)
- RPS26A (40S ribosomal protein eS26 RPS26A)
- RPS26B (40S ribosomal protein eS26 RPS26B)
- RPS27A (40S ribosomal protein eS27 RPS27A)
- RPS27B (40S ribosomal protein eS27 RPS27B)
- RPS28B (40S ribosomal protein eS28 RPS28B)
- RPS29A (40S ribosomal protein uS14 RPS29A)
- RPS29B (40S ribosomal protein uS14 RPS29B)
- RPS3 (40S ribosomal protein uS3 RPS3)
- RPS30A (40S ribosomal protein eS30 RPS30A)
- RPS30B (40S ribosomal protein eS30 RPS30B)
- RPS31 (ubiquitin-40S ribosomal protein eS31 RPS31 fusion protein)
- RPS4A (40S ribosomal protein eS4 RPS4A)
- RPS4B (40S ribosomal protein eS4 RPS4B)
- RPS5 (40S ribosomal protein uS7 RPS5)
- RPS6A (40S ribosomal protein eS6 RPS6A)
- RPS6B (40S ribosomal protein eS6 RPS6B)
- RPS7A (40S ribosomal protein eS7 RPS7A)
- RPS7B (40S ribosomal protein eS7 RPS7B)
- RPS8A (40S ribosomal protein eS8 RPS8A)
- RPS8B (40S ribosomal protein eS8 RPS8B)
- RPS9A (40S ribosomal protein uS4 RPS9A)
- RPS9B (40S ribosomal protein uS4 RPS9B)

Gene list: Cytoplasmic Ribosomal Proteins WP210
